abnormal sublingual gland morphology
Mus musculus, Mouse Genome Informatics, Mammalian Phenotype annotations of single-gene genotypes

any structural anomaly of the small mucin-producing salivary glands in the floor of the mouth beneath the tongue, anterior to the submandibular gland

Identifier: MP:0004035
Synonyms: abnormal Rivinus gland morphology
Parent terms: is a abnormal major salivary gland morphology
Child terms with annotated genes: absent sublingual gland (2); abnormal sublingual duct morphology (3)

Genes whose perturbation gives this phenotype (6):
- Fgf10 (fibroblast growth factor 10): Fgf10<tm1Wss>/Fgf10<+> PMID:26321752
- Muc19 (mucin 19): Muc19<sld>/Muc19<sld> PMID:12847143; Muc19<tm2Culp>/Muc19<tm2Culp> PMID:23580649
- Nkx2-3 (NK2 homeobox 3): Nkx2-3<tm1Rph>/Nkx2-3<tm1Rph> PMID:12141427
- Prdm16 (PR domain containing 16): Prdm16<csp1>/Prdm16<csp1> PMID:20007998
- Sec23b (SEC23 homolog B, COPII coat complex component): Sec23b<Gt(AD0407)Wtsi>/Sec23b<Gt(AD0407)Wtsi> PMID:22745161
- Tk1 (thymidine kinase 1): Tk1<tm1Vnd>/Tk1<tm1Vnd> PMID:12559842

Further genes annotated to more specific terms (4):
Ece1 Rpgrip1l Rxra Sh3pxd2a
